Organism: Danio rerio
Source: Gene Ontology annotations
Aspect: biological process
Evidence codes: IBA biological aspect of ancestor

Genes annotated directly (1):
- acer3 (alkaline ceramidase 3): involved in, IBA

GO term: phytosphingosine biosynthetic process
The chemical reactions and pathways resulting in the formation of phytosphingosine, (2S,3S,4R)-2-aminooctadecane-1,3,4-triol.
Identifier: GO:0071602
Synonyms: phytosphingosine anabolism; phytosphingosine biosynthesis; phytosphingosine formation; phytosphingosine synthesis
Parent terms: is a phytosphingosine metabolic process; is a polyol biosynthetic process; is a sphingoid biosynthetic process
